Organism: Macaca mulatta
Source: Gene Ontology annotations
Aspect: molecular function
Evidence codes: IBA biological aspect of ancestor; IEA electronic annotation

Genes annotated directly (6):
- A0A5F7ZUD2: enables, IBA
- HNRNPA2B1 (heterogeneous nuclear ribonucleoprotein A2/B1): enables, IBA; IEA
- POT1 (protection of telomeres 1): enables, IEA
- RAD50 (RAD50 double strand break repair protein): enables, IBA
- RPA1 (replication protein A1): enables, IBA
- STN1 (STN1 subunit of CST complex): enables, IEA

Further genes annotated to more specific terms (7):
- CTC1 (CST telomere replication complex component 1)
- HNRNPA1 (heterogeneous nuclear ribonucleoprotein A1)
- NABP2 (nucleic acid binding protein 2)
- RPA2 (replication protein A2)
- TERF1
- TERF2
- TERF2IP (TERF2 interacting protein)

GO term: single-stranded telomeric DNA binding
Binding to single-stranded telomere-associated DNA.
Identifier: GO:0043047
Synonyms: telomeric ssDNA binding
Parent terms: is a telomeric repeat DNA binding; is a sequence-specific single stranded DNA binding
Child terms with annotated genes: G-rich strand telomeric DNA binding (8)
